# DOCK7

Organism: Homo sapiens
Source: Enrichr library BioPlex 2017
Set type: proteins that physically interact with the named protein or belong to its complex
Resource: http://bioplex.hms.harvard.edu/

Genes (14):
PIH1D1, AVIL, ZNF785, ARPC3, TGM5, KLHDC9, DOCK8, LGALS7, IRF3, LRCH3, PRPSAP2, MOB1B, TMOD3, PTGER3
